riboflavin biosynthetic process (GO:0009231)
Homo sapiens, miEAA, GO Annotations indirect mature

microRNAs (64):
hsa-miR-302d-3p, hsa-miR-5688, hsa-miR-520h, hsa-miR-520a-3p, hsa-miR-302a-3p, hsa-miR-495-3p, hsa-miR-7107-5p, hsa-miR-6501-5p, hsa-miR-519d-3p, hsa-miR-520d-3p, hsa-miR-16-5p, hsa-miR-3198, hsa-miR-4731-5p, hsa-miR-424-5p, hsa-miR-302e, hsa-miR-8082, hsa-miR-103a-3p, hsa-miR-195-5p, hsa-miR-4524a-5p, hsa-miR-6131, hsa-miR-4294, hsa-miR-302c-3p, hsa-miR-373-3p, hsa-miR-1324, hsa-miR-6778-3p,
hsa-miR-520g-3p, hsa-miR-186-3p, hsa-miR-106a-5p, hsa-miR-497-5p, hsa-miR-186-5p, hsa-miR-6506-5p, hsa-miR-5589-5p, hsa-miR-5089-5p, hsa-miR-106b-5p, hsa-miR-646, hsa-miR-1234-3p, hsa-miR-619-5p, hsa-miR-1289, hsa-miR-4423-5p, hsa-miR-526b-3p, hsa-miR-20a-5p, hsa-miR-4524b-5p, hsa-miR-150-5p, hsa-miR-4781-3p, hsa-miR-4534, hsa-miR-17-5p, hsa-miR-374b-3p, hsa-miR-744-3p, hsa-miR-302b-3p, hsa-miR-15b-5p,
hsa-miR-520c-3p, hsa-miR-503-5p, hsa-miR-15a-5p, hsa-miR-6514-5p, hsa-miR-520e-3p, hsa-miR-3663-5p, hsa-miR-372-3p, hsa-miR-4309, hsa-miR-1179, hsa-miR-520b-3p, hsa-miR-3976, hsa-miR-93-5p, hsa-miR-20b-5p, hsa-miR-6838-5p
